# histone H4-R3 demethylation (GO:0070079)

Organism: Homo sapiens
Source: miEAA, GO Annotations indirect mature

microRNAs (3):
- hsa-miR-1260b
- hsa-miR-484
- hsa-miR-92a-3p
